# Pan-Chung-Bellen syndrome

Organism: Homo sapiens
Source: Alliance of Genome Resources disease annotations
Evidence codes: IAGP association of genotype and phenotype

A syndromic intellectual disability characterized by developmental delay, impaired intellectual development, dysmorphic features, and congenital anomalies in cardiovascular, skeletal, gastrointestinal, renal, and urogenital systems that has material basis in heterozygous mutation in the FRY-like transcription coactivator gene on chromosome 4p11.

Associated genes (1):
- FRYL (FRY like transcription coactivator): implicated, IAGP

Identifier: DOID:0061146
Synonyms: FRYL RELATED DISORDER; PCBS
Parent terms: is a autosomal dominant disease; is a syndromic intellectual disability; is a Multiple Abnormalities
